# signaling adaptor activity

Organism: Sus scrofa
Source: Gene Ontology annotations
Aspect: molecular function
Evidence codes: IBA biological aspect of ancestor; IEA electronic annotation; ISS sequence or structural similarity

The binding activity of a molecule that brings together two or more molecules in a signaling pathway, permitting those molecules to function in a coordinated way. Adaptor molecules themselves do not have catalytic activity.

Genes annotated directly (2):
- STAP1 (signal transducing adaptor family member 1): enables, IEA; IBA
- STING1 (stimulator of interferon response cGAMP interactor 1): enables, ISS; IEA

Genes annotated directly: enables, IEA (36):
AXIN1, CAB39, CAPRIN1, CDC42SE2, DAB2IP, DDX3X, FMR1, GPR161, HCLS1, IRAK1, IRAK1BP1, IRAK2, IRS1, IRS2, LDLRAP1, MAVS, MROH2B, MYD88, NF2, NLRP6, RACK1, RIPK1, RIPK2, SARM1, SH2B1,
SH2B2, SH2B3, SLA2, SQSTM1, STAP2, TAX1BP1, TIRAP, TRADD, WWC1, WWC2, WWC3

Genes annotated directly: enables, IBA (18):
- TRAF5 (TNF receptor associated factor 5)
- TRAF4 (TNF receptor associated factor 4)
- LOC110255205 (ABI gene family member 3-like)
- SOCS7 (suppressor of cytokine signaling 7)
- WDR59 (WD repeat domain 59)
- CARD14 (caspase recruitment domain family member 14)
- CARD11 (caspase recruitment domain family member 11)
- ABI2 (abl interactor 2)
- DOK6 (docking protein 6)
- TRAF6 (TNF receptor associated factor 6)
- CARD10 (caspase recruitment domain family member 10)
- TRAF1 (TNF receptor associated factor 1)
- DOK1 (docking protein 1)
- GAB3 (GRB2 associated binding protein 3)
- DOK5 (docking protein 5)
- DDX41 (DEAD-box helicase 41)
- TICAM2 (TIR domain containing adaptor molecule 2)
- LOC100621521 (ABI gene family member 3)

Genes annotated directly: enables, IBA; IEA (9):
ABI1, BLNK, CRK, CRKL, GAB1, HAX1, NCK1, SCRIB, TRAF2

Further genes annotated to more specific terms (32):
SHB, KSR2, KSR1, LAT, GRB10, NUP62, SPAG9, LRRK2, GNB2, GNB4, MAPK8IP2, SHANK1, MAP2K2, GNB1, MAPK8IP3, SHC1, PTPN11, GAB2, CD19, MAPK8IP1, F1SCI4, IQGAP1, IRS4, IRS3, FRS3,
DOK2, SORBS1, SPATA2, GNB3, IFNAR1, HOMER2, MAP2K1

Identifier: GO:0035591
Synonyms: signaling protein recruiting activity; signalling adaptor activity
Parent terms: is a protein-macromolecule adaptor activity
Child terms with annotated genes: MAP kinase scaffold activity (10); JAK pathway signal transduction adaptor activity (1); signaling receptor complex adaptor activity (30)
